spermine and spermidine degradation I
Homo sapiens, HumanCyc, ConsensusPathDB

Genes (5):
SAT2, AOC3, PAOX, SMOX, SAT1
